KLF5
Homo sapiens, Harmonizome dataset JASPAR Predicted Human Transcription Factor Targets 2025

Kruppel-like factor 5 (intestinal). This gene encodes a member of the Kruppel-like factor subfamily of zinc finger proteins. The encoded protein is a transcriptional activator that binds directly to a specific recognition motif in the promoters of target genes. This protein acts downstream of multiple different signaling pathways and is regulated by post-translational modification. It may participate in both promoting and suppressing cell proliferation. Expression of this gene may be changed in a variety of different cancers and in cardiovascular disease. Alternative splicing results in multiple transcript variants. [provided by RefSeq, Nov 2013] (NCBI Entrez Gene Database, 688)

Link: https://ncbi.nlm.nih.gov/gene/688
Set type: transcription factor
Association: target gene-transcription factor associations predicted using known transcription factor binding site motifs
Measurement: association by computational motif search

Genes (2500):
ZNF200 SLC25A6 TBCD CDC42EP5 ASMTL SLC39A13-AS1 MIA3 POFUT2 CTAG1B PTPRN2 CFAP410 PCBP3 KLK6 B4GALNT4 TUBGCP2 SHANK3 KLHL21 CHD6 KLHL26 PANX2 RNF212 TOR1A TMEM87B DHRSX NFATC1
TTLL12 LRIG1 CST3 SHANK1 CACNG6 PAOX IQANK1 RAD21L1 LARP4B ZBED1 CHKB TLE2 TSPY10 UNKL FAM9A RAB40B UNC13D GTPBP6 WIZ TNNI3 KCNH2 DCHS1 TNIP2 AGPAT3 GNG7
SCYL1 ADCY6 NCAPH2 LOC102724428 LRRC4B CSNK1D OLFM2 KMT5B PRR20E COL18A1 TDRP SLC17A7 MTRR TMEM253 BEX2 EDF1 ELF2 USF2 NRXN2 GDF11 MAZ COX6B2 CACNA1H BRD4 GRID1
RAB3B SSC5D TCF3 FIGNL2 TFDP1 MED16 CDYL2 NOTCH3 MAGEA1 MAP1LC3B SLC75A1 PRKAR1B DOK7 ASPG CDH15 PER3 ZBTB2 ZNF846 PACSIN2 ZNF480 DPEP2 ZFR2 CHTF8 DERPC CACNA2D3
PDGFA TMSB15C PRSS33 CMIP NMT2 CTXN1 RCOR1 CLTCL1 CLASP1 SEL1L3 HCN2 MYO1E BAIAP2 ASAP3 RASGRP2 SCO2 HMGA1 H3C7 SHD SYNCRIP FARP2 H4C15 FMNL3 IGSF3 MAPK3
SHROOM2 ABL2 LONP1 CERS1 CORIN RORA MAOA HELZ2 CTDSPL ATP2B4 CAMSAP1 CHCT1 USP12 TAF5L AXIN2 GPR143 ISYNA1 UBIAD1 RBFA GPR153 PATZ1 FAM171A1 SMIM1 TULP1 USP49
ADGRB1 HSPG2 RAPH1 ZBTB18 COL6A1 CBX2 IFT25 PARD3 SEC16A PITPNM3 FAM131B PRICKLE1 POTEB3 ELFN1 JAZF1 RCAN2 SHC2 URB2 SCUBE1 CTAG2 ADAM11 ZNF784 CERS6 LRRC3 TAOK3
PRKCA WIPI1 BRD1 PPP3CA TAL1 MERTK FBXL3 MAP3K9 NRAS FBXL16 CYP27C1 HOXC10 WNT6 TXNDC5 RGS9BP ANKMY1 TSTD1 SEMA6B SMIM10L2B MAPK8IP2 NFYB NOTCH2NLB PITPNA POTEF TCF7L2
TMEM59L DSC3 KCNN4 LNX1 SYCP2 GALNS MCRIP1 ANKRD13B POLR2J3 PPP1R1A LGALS12 TPPP CYRIA LRRC75A SLC25A23 LRFN1 ABCD1 CBX4 NPIPA8 SRCIN1 NONO DBN1 SH3BP4 IGLON5 DCUN1D2
NXN SLC9D1 SLIT3 HSD17B14 VPS9D1 GPR161 CRLF1 RPUSD1 CACNB1 NUCKS1 TCFL5 GPR173 CDKN2A CALY FBN3 MFSD12 SSBP2 PROCA1 PLEKHA7 GATD1 CT45A8 ANKRD36B GPC1 LYPD2 CYTH3
KCNJ4 KCNJ11 ELFN2 PIEZO1 RET PHF23 EZH2 CHST9 LARP1 PHF2 CSNK2A2 C1D LOC102724560 OTUD7A CLCF1 CCDC40 POGZ SAP130 LAMA1 H2AB2 MAP2K2 FAM171A2 LY6H MMP23B HDHD3
RHOXF2 ATXN2L FBXO36 FNBP1 ZNF787 CD209 DIRAS1 ATXN1 KCTD9 SAMD1 UNC79 BTBD7 GPR155 SCAI B3GAT1 LAMC1 KCNH8 ZBTB20 HNRNPC STAU1 STX2 PCYT2 AEBP1 YBX2 COG1
PNPLA3 WDR81 UBQLN4 ETF1 MYBPC2 ZNF395 MAPK11 TLE5 MCF2L AGPAT2 ZNF592 SUN1 FAM168A CYB561 PNMA6E OLFM1 CPNE7 PNCK BICDL2 ANKRD36C NBPF10 RPH3AL FLT4 RASGEF1A HRH3
GAL3ST3 PALM TSEN34 CYTH1 ABHD12 ALKAL2 RCAN1 SPRED3 ZSWIM9 REV1 PLEC LRRC42 SALL1 ARHGAP35 ADGRL1 ANHX PEBP4 NCOA3 FUT7 PMEPA1 UBL4A NTN3 DYRK1B UBXN6 HMGN1
SETD5 ATP6V1E2 SMCO4 PAXIP1 FOXP4 TELO2 USP22 ADCY9 TRPM4 PXDN CCNI CRTAC1 ZBTB12 SMKR1 DZIP1L ZNF629 ASAP1 DKK3 ZNF768 CFAP90 SH3PXD2B PIP4K2B KANSL1 LPAR2 TRIM6-TRIM34
PLPPR3 PKMYT1 FLRT1 LY75-CD302 MEMO1 EEFSEC NUMBL SDK2 TEAD4 GLB1L2 EGLN3 ARHGDIA CASKIN1 BRD10 ZNF524 STK32A LMF2 AKT2 FOXO6 PLIN3 XKR4 ATXN3 ZBTB22 SPTBN1 RASSF2
HOXA4 TSSK3 SYNE3 ACE SMARCA1 C3 MARCHF9 KLF13 CDH2 SOX1 GNG4 POU6F1 GNPDA1 DOCK6 ILRUN PTBP3 CHKA DUX4 ACVR2B MMP24 DNMT3A ARL4C GGN ZCCHC24 TMSB15B
SCAMP2 ANKRD44 CELSR3 REEP6 HYOU1 GALNT9 FGF21 SLC26A1 CDKN2D SPDYE10 BCLAF3 TMEM255A BEGAIN SLC6A4 BMP2K PHF21B PSMD13 SIRT3 ATP4A DRC4 NLRP3 AFDN PXMP2 UNCX ZSWIM6
BID PHF13 UBE2Q1 DNAAF3 TOX3 LAMA5 CDON TMUB1 FGF19 NEMP1 AK7 RNPC3 STK39 AMFR PTPRN CCNQ SHISA9 SNTG2 MYO18A HACL2 JAG2 PKD1 STRN4 AHDC1 WNT10A
AP1S3 MAD2L2 TNFSF4 GRIN2C CHD1 CT45A10 DNLZ NOTCH1 LRRC3C DIPK1C CREB3L4 FAM219A ITGA5 MYZAP TSNARE1 CNKSR3 ZNF71 SLC35B2 AKIP1 DENND2B NXPH4 PCBD1 KCNQ3 DOP1B RAB11FIP4
ICOSLG PHIP KCNA7 KIAA0930 PTPN3 PALM2AKAP2 HNRNPA2B1 CLSTN1 CBLN1 GALE MAPKAPK2 MYL9 DENND1A TMEM271 DPYSL2 PNMA2 MAP3K12 TMEM200B ASPNAT FLOT1 FEM1C DPEP3 MSRB1 MEX3D DOCK11
ZFPM1 HBA2 SLC25A25 RGS17 ZBTB9 MECOM GPRIN1 SUMO2 PNMA6F C2CD4C NMNAT2 IGF1R COL5A3 DAPK3 RGS19 OPRL1 IQSEC2 SLC15A3 PTGIR PRDM10 SNX4 HRNR STARD13 BCL11B NTAQ1
KNDC1 MYO9A ELAVL3 USP48 ZNF148 GRIFIN POMGNT2 TCEAL6 L1CAM MAX ANKRD50 TJP2 GNAQ GINS1 EEPD1 ALS2CL SLC6A9 RFPL3 SLC38A2 MRPL41 FAM25G TMED1 PLAG1 SEMA7A PRRT4
AGRN INSR PGBD5 TMEM200C SLC6A3 TBC1D16 ARHGAP39 LMNB2 CIMIP3 BCOR CADM4 NANOS1 DIP2C XPO1 ONECUT2 CASZ1 CHST1 DLK2 RGS12 TRMT61A COL11A2 GNG13 TRERF1 ELL2 UFSP1
ADAMTSL5 VIPR2 WIPF1 RBM24 CDK4 ST20-MTHFS BRD3OS SGCB AKT3 ANKRD11 LCORL DHX15 PCDH1 FAM110C CFAP20 SOCS1 ARL8A FRRS1L SERINC5 AUTS2 MZT2A TSEN54 HAUS7 SEMA5A INSYN1
IGDCC3 RPS6KA3 FBXL14 PPP2R2A A4GALT DOK4 MMP17 ZNF367 ELF4 KLF10 CYB5R3 FLOT2 TMEM88 ELMO1 KDELR2 SELENON SLC22A23 EMD FOXP1 BLACAT1 EPHB2 DACT3 RHPN2 E2F8 USP35
FUT1 PPP4R1 RALY HOXC8 THRB ATP2A3 DDTL INPP5A STX1A KDM5B AK8 RAP1GAP PRKCZ CYBA LMBR1 DLGAP3 SPPL3 IL11 MEGF6 HCST PYCR3 DPCD PPAN-P2RY11 TGFBRAP1 LRRC27
TMEM141 DDX6 KCTD11 TMEM120A RAMP3 PAQR7 FAM217B ACTRT3 CAMKV CUX2 VEGFB NTAN1 ZFP36 RRM2B EPOR TMEM240 KPNA1 ATP5F1D QTMAN NOL4L CDC42BPB LHX4 FAM89A GEMIN7 FBRSL1
FOSL1 RHOD SEMA4D RARG FYTTD1 LSM14B CPLX1 SPPL2A ARF3 RNF157 SDK1 CRYGN DENND4A GRIP2 C1QTNF5 ATRX H3C13 NRTN JAK1 PCGF3 KMT2D EIF5A2 TMEM184A PPP1R1B HTR1D
RPS6KA5 QSOX2 ZHX1 FBN1 JAKMIP1 SORCS2 CHSY1 PPIP5K1 GLS2 MYLK3 MRPL30 UBR5 LTBP3 RRAD SGCE SH3D19 ENO3 UPF2 ULK4 CAMK2G TNS3 ESRP1 P4HA3 RNF126 CHRNB4
ZIC2 PARD6G AQP5 UCK1 KLF15 WNT9A TMC4 NAB2 EHMT2 DDN TRPM5 KCNQ1 TMEM18 PCSK1N SKIDA1 SLBP RASA4 RASA4B LRATD2 TLCD2 GAK STK32C CEND1 BRD3 EEF1A2
GAB2 PLCB3 DCAF5 HNRNPR MAPK12 SDC4 POU3F1 LMNA PEMT DGKE PPP1R35 MBOAT2 HR CASKIN2 MEX3B HIP1 EZH1 NRCAM TBXT KMT2C SBNO1 NCKAP5L SYCE1 METTL27 ZNF385A
RHOG ZNF316 SLC34A3 SYT13 PRKAA2 PLPP3 ZFP36L1 SNAP91 FAM120A SPG7 NR3C2 CHRFAM7A MSL3 ATL2 SOAT2 COPZ2 LGI2 MRC2 SIGIRR HSPA1A RIMS2 DUSP7 LKAAEAR1 KATNAL2 ZZZ3
PPP1R13B ZBTB17 ABHD11 USP13 RARRES2 GRB10 KRT19 OPRK1 PXDC1 HES6 COL8A2 BLTP2 AMDHD1 AGO2 CHRND LFNG TIGD5 CEP170B FXYD7 SEPHS1 PEG10 BATF3 LOXL4 TMCC3 CIZ1
DGKD GOLGA6L22 SHMT2 ZNF652 TMTC1 DIDO1 VCY USF3 IRS1 RRBP1 RSRC1 VEGFC ZNF337 SLC24A3 FADS6 ID2 ATXN10 RHBDF1 FXYD6-FXYD2 SLFN11 EPPK1 PCSK4 GDNF YWHAG FKBP8
KMT2B STMN1 XPO6 RNF208 DEAF1 TEX22 MTMR12 ITIH5 ATXN7L3 CORO1C PCBP1 DNMT3B KHSRP RHEB IFI27L2 SYNGAP1 SLC44A4 TCERG1L ELOVL2 ARHGAP21 SSX2IP CCDC85C NTRK3 SLC25A1 LRRC75B
KPNA4 CELF3 TRIM8 NCALD EPN1 MAP3K1 ARGLU1 CNRIP1 ERFE SNAI1 FOXL2 ADD2 ABI1 TRIM3 CT45A7 SAMD4A VKORC1L1 HOXB9 TMEM132B ATP8B2 SEC63 ALYREF TFEB PRR36 SDC3
SPTSSA CDIP1 CBX6 CREBBP PSD2 USP34 TNFRSF25 HOMER3 HACD2 SPIB DUSP3 DLGAP4 NRG3 RICTOR CHST14 IFITM5 WDR27 MSL1 SS18L1 SBK2 CD99 ANAPC4 KCNH4 JPH1 UNC93B1
BACH2 LRRC45 KLF16 PRSS56 DESI2 SLC6A20 TEX2 PITX1 TNFRSF4 BRSK2 FN3KRP ZNF703 NUAK1 NME3 CDK13 COBL SEMA4G RNASET2 ANKRD33B NPHP4 SCAF4 MNT MYORG POLE PRKRA
PJVK SP4 ZDHHC11B SHISA6 STRBP PLA2R1 FOXP2 CPNE1 TSPAN2 PRSS51 WNT3A KCNQ2 ATP5PD COX6A2 RELA GJA4 ABCB10 WDR1 TIPE1 MYDGF DBNDD1 SDC1 GPRIN2 HBA1 RAB6B
PLCD1 PHGDH PLD6 EPB41L2 TMC6 SLC7A1 KDM1B TPMT CDC34 PAWR PSME4 LPAR1 OSBPL1A CD63 ACAN PDZD2 MEX3A KRABD3 TUBB2A SLC4A11 ZNF274 MCOLN3 MEGF8 FAM193A TMEM130
DNAH2 SCN3B SLC4A7 ROGDI NHSL3 HHIP ENAH SUSD6 HSF1 LMAN2L ABO FBXW7 ICAM5 NCKAP1 ST3GAL1 FBXO41 SCARF2 ATG4B THAP4 INHBB MACROH2A1 TAMALIN NPPC SYT2 LHX6
NAIF1 DGCR2 FOXL2NB CHRM1 KLHDC3 PIANP SIM2 ASTL ZFYVE1 PCSK7 GIT1 VSTM4 MFAP4 PPP1R3G MELTF RING1 MAGI3 BRF1 PITPNM2 MED22 SIX5 SFMBT1 LHX9 PPP1R9B FAM241B
CPAMD8 SRMS TXNL4A NPAS2 PNMA5 LIMD2 HSPBP1 NCOA6 HSF5 SCRT1 ZNF236 BNC1 GYS1 KLHL29 LIN54 SCMH1 UBTD2 ANXA6 KLF12 S100A10 SPIN2B ZBTB7A ULBP3 NAA38 UNG
LLGL2 FSTL3 TPSG1 IRF2 MINDY4 PTGR3 HID1 DCDC2C SIK3 SLC12A7 STN1 ATOSB ANKRD29 SH2D3A CD99L2 LAMTOR3 AHNAK2 PRR12 FHIP1A PHF10 OCA2 FGR LRRN2 SHANK2 CERK
NCBP3 RAB20 NRBP2 PPFIA2 ASMT MEAF6 NUMA1 PSMG2 TTC7A KIAA1958 TFR2 ZBTB7B KCTD21 MARCHF6 RUVBL1 BARX1 PRPF31 TFPT DCAF1 TMIE TM6SF2 SHB PUSL1 HDDC2 HSF4
CENPT LYNX1 USP9X BTBD2 GSAP SLC17A5 PITPNM1 BRME1 GPR68 SHISA5 NAPB SCAMP5 IGF2BP1 USP36 LSM5 AVL9 AIFM3 FLII CPSF7 SDHAF2 TCEA2 CACNA1G NFKBIA LINGO1 SLC25A37
ARFGAP1 SLC66A2 PANK4 KCNT1 TMCC1 SLC4A1 LPCAT4 PRAG1 SPI1 TRPV4 SAMD14 CCDC158 WNT7B FSTL1 EGFLAM PDZD4 PKP3 MKNK1 MOB3C ATP9A BOP1 SMAD9 SMIM44 ASIC4 RSPO3
PDE4C COL4A4 RMI1 TSPAN32 TIMP2 OTUD4 TNFSF12-TNFSF13 KIF21A TSHZ2 GATA1 CSTB FBXL8 VANGL2 MAFA SH3BP2 RELN AFAP1L2 SYTL2 CHRM4 CHCHD7 STK10 VAV2 TJP1 KLF3 YWHAE
C2CD2 IRX2 FBXL15 FBXL13 ATP2B3 SNX33 TMBIM6 EFS STAC2 IFT81 NACC2 CDT1 PTGER1 SIN3A HJURP SVBP CIMAP1B TVP23C-CDRT4 CTSZ NDRG2 SPRN CRTC2 LRRC32 MBOAT7 RIMKLA
KREMEN2 SLC43A2 TOX2 HES4 BTC C1QTNF6 UQCC5 MYCBP2 RFX4 IGDCC4 GOLGA6L25 OSR1 EIF4EBP1 COL11A1 MRPL38 KCNMA1 MTA3 RUMY2 RTN4RL1 DENND4B RAVER1 TONSL RBM4B MMP28 GPSM1
PRDM12 POU2F2 EIF4E USP24 SH3GL1 BAZ1B PRG2 FGF22 SLC25A22 TPTEP2-CSNK1E PGAM4 ZBED4 TMEM114 PHYKPL SULT4A1 USP6NL HMX3 CHRNE PURG EDIL3 ADAMTS7 BBLN KCTD7 SESN1 CEP57L1
SYT5 APP YWHAZ ECHS1 GKN1 CDC42BPG FGF3 CHTF18 BSPH1 DLEU7 FNDC5 SCX NCOR2 TMEM175 NAA80 TCF7 PPY RAB11FIP1 HDAC10 PHLDB3 ZYX ADCY7 WNT7A STX6 EDN3
AK3 SLC2A4RG ZFAT MBNL3 ADSS2 GJA3 AKAP8 MIER2 STK24 GMFG HPN ACOT7 HAND2 LGALS7B SCT CRHR2 SOD2 IRF6 DLG5 CPT1B TUG1 ANXA5 MAP3K2 INSM1 GOLGA3
LRTOMT LRRC51 PEAR1 RIMS1 DMTN MAFG ST6GAL2 SCAF1 AJAP1 TRABD2A RBFOX2 TXNDC11 ACYP2 TGIF2-RAB5IF HOMER1 PLIN4 NCAM2 MBD5 STK40 NOSIP LOC390937 DICER1 SEPTIN6 EVA1B SH2D5
WNT10B PLXNB1 PRDM4 MAGEA3 KANK2 RIPK4 FHOD1 PEA15 HMGB2 QDPR ADCK2 IRF2BPL EIF6 NFE2 COPZ1 MDGA1 SMAD7 KRTAP10-11 COL4A3 COLEC12 LILRA6 CSRNP1 ANKLE2 PLCB2 BAK1
TMEM44 CACNG7 HDGFL3 PSMA7 CCND1 TMED7-TICAM2 MSI1 FGD5 ARFGEF1 LATS2 SLC35G5 GNG12 R3HDM2 PHLDA2 TMTC4 ERMAP TTC21A LGR4 KCNC3 PYGM PRKCE DYNC1LI2 EEF1D HDAC7 NPAS4
CDV3 GIPC1 IQSEC1 RFLNA RPL7A FASN SERPINE2 CCNE2 SP3 USP54 CRLF3 ADSS1 ALKBH2 ANK1 CD8B2 RNF103-CHMP3 TMEM151B SRGAP2C SRGAP2 EGR1 KLHL5 GUSB DRC5 ITPK1 RGS11
SP7 GPR157 NUDT16 NPTX1 AP4M1 VEZF1 ANO9 ADIPOR1 RUVBL2 KCP CEP55 FBXW4 TUBGCP3 LRRFIP1 NKD1 SLAIN1 PHKA2 LRRC23 EIF4E1B SNCB N4BP2L1 EEF1AKMT2 SLC1A2 BNC2 PPM1J
TOLLIP SLC9A7 GRIK4 PGAP3 ADAMTS16 PLPP2 RBX1 DOCK9 TRIM46 FAM240C CARD10 TTC9 NINJ1 WRN SPIRE1 NKX2-1 BCL3 TLCD3A PLPPR2 NTN4 MARCKSL1 TNFRSF18 MTUS1 BAIAP3 RELL1
DDX19B AARS1 TLN1 DVL2 IFFO2 MPP3 UNC119 CCDC88C EHBP1L1 SAMD10 GMPPA STX5 DVL1 ELL AP3D1 ENTPD2 SLITRK2 ISCA2 PIM2 PPP2R3B PPIE POLR1A NSD3 TCAF2 ACSF2
SRRM4 NLGN2 IBA57 LMX1B ELOB BCL2L12 TAF9 AK6 THNSL2 TLR5 ZNF697 RALGDS WTIP NALCN MYO1D NACAD ERO1B PROC MYOG BPTF CASTOR1 MIXL1 BCL6B BEAN1 PCDHA4
HDAC4 DUSP9 C1QTNF8 BICD2 SQLE NABP2 SYNRG ANKRD60 TSPAN9 RAI2 ADM2 COPB1 RBM15 PLA2G2C SLC12A4 LYNX1-SLURP2 TENT5A MTDH DAXX RASAL3 PPP2R5A DHH KCNH6 CLOCK CDK2AP1
LRRC37B FRMD3 NCAPD3 KMT2A DGCR6L TCL1B PIP5K1C GFOD1 ZMIZ2 UXS1 MAP3K14 CATSPERQ CNTN4 NHS PRDM8 CASTOR2 ADRA2C POTEG WRAP73 CDH17 SH3KBP1 DENND2C GAMT ADGRE3 ORC4
WNT4 MEIS3 SMG1 COPRS WEE2 DENND11 RPL15 CSNK1G2 ABLIM2 FBXO17 ST8SIA3 LYPLA1 EPB41L3 GFPT1 TUBB4B DUOXA1 TIE1 INO80 XBP1 SUSD1 RAPGEF1 KCND3 DTX1 CLPTM1L HELZ
KCNIP2 DRD1 RBFOX3 ZNF232 PKDCC NUP210 SLC35D3 ZNF644 ALPP BGN TARBP1 TTC9B ANKRD16 ELOVL7 KCNK13 GJD3 ADAM33 SRSF4 AFAP1 FAR2 UBQLN1 CTTNBP2 POC1B-GALNT4 DARS1 KIAA0319L
OCIAD2 UBE2M MED13L MYBPH FGFR2 ACVR1C UTF1 FAM81A MAP4K3 LRIG3 ADGRB2 AMER1 DNAJC14 XKR7 KCNK17 ACADVL SNAPC4 LRCH2 CTIF NTNG2 ZMYM3 GRIK3 LMCD1 EBF4 ENKD1
DNM1 OTOF VDAC1 ZNF343 ADAM8 PIGU NTSR1 RAP1GDS1 HECTD4 CADPS2 TAGLN2 ARHGEF11 CBFA2T3 DUSP8 SEZ6L NCOA2 GLDC SCAPER UBE2J2 KLHL14 GPR132 CD24 NFX1 CADM3 GALNT18
EIF2AK2 LCN10 DIPK1B SMURF2 SELENOW APOE TTC7B FBXO3 WAPL TRIB1 NR4A2 XYLT1 SRSF2 TNS1 PPDPF MTCL2 CYP2W1 TAPBP CEP72 MRPS24 KANK3 ASH1L MSTO1 RBPMS2 PPIL6
UBE2G1 APCDD1L WDR59 LDB2 UNC119B MOGAT1 IL27RA E2F2 ACTN1 TMEM256 LRP12 METRNL SOCS3 FOXO3 RFX8 CRLF2 CDC42EP4 GPANK1 INPP4B MED15 SRRM5 FANCE PPP1R14B S1PR2 IFT46
AKR1B10 SPATA31A6 RAD21 TSPAN14 DERL2 ZNF808 ZC3H7A HDAC3 RELL2 SLC39A3 MAB21L4 PGRMC2 IGFALS RAB22A HYAL3 APEH NRG4 TMEM266 SERTAD3 MXRA7 TPPP3 TENT4A SMAGP EP300 TEKTIP1
DUSP16 OGFOD3 CCDC9B B3GNT9 ARHGEF16 AGPAT4 BRCC3 REPS1 NOXA1 HACD1 USP28 FDXR EIF3J NKX6-2 GOLT1A RAB35 PKN2 IRX1 FZD5 ERRFI1 DSCAM NOVA2 STON2 SBF2 TACC3
SPOP DDAH2 LHX3 DRC3 SPTAN1 GALK1 ABCC8 DGLUCY METRN UGDH RNASEH1 RGL3 MLXIPL COPS7B PPP1R14C ZNF605 CHFR RPRML VASN SLC25A5 MTCH1 TBC1D9B HUS1 PRKX SHE
CLIP1 TOM1L2 DUSP13B UBE3C FAXC NGB SYT6 HERC4 BCAT2 PRICKLE2 KCNH3 TP73 PTCH1 NYNRIN YES1 SACK1H PRKAA1 USP46 SLC25A29 DTNB VAMP1 CLDN7 PRXL2B JMJD8 WNK1
PTTG1IP ZNF598 ZMAT1 GFI1 CTDSP2 SLC7A4 ZNF625 SLC44A3 EPX SLC15A1 H2BC4 SLC6A2 CATSPERZ PDE2A LRP8 TMEM243 WASF1 ZNF333 TXN2 DNMBP CASP3 TUBA4B RNF24 ITGB2 SPATA2L
ZNF362 NKX3-2 GET4 FZD10 LEP PRR5 PPP2R1B RGMA MSLN RAB15 MIMS2 QKI SFTPA2 ZSCAN29 GMIP PGGHG DLGAP1 SUSD4 WDR86 IER2 STX10 SYT7 VSIG2 HS3ST6 TEC
SEC22C B3GALT1 RAX2 JMJD6 ZFTRAF1 PBX3 ADGRB3 SV2A C1QL4 YPEL2 TICAM1 FKRP ARHGAP17 GLP1R DENND2D FBXO44 SOX13 EMILIN3 NGF USP4 ADCYAP1R1 MRPL14 DCP1B FAM78A CNN3
GNA13 RABEP2 NCDN NALF1 GATA5 ERAP1 RANGAP1 TNFRSF14 BAHD1 TRMT2A KIF13A PFKL SLC9A3 RAPSN KLF6 AMH NBPF14 MAP3K6 LRRC59 PHACTR3 FOS FUOM IGFBP4 DENND1B RASGEF1C
AIRE LLGL1 SLC32A1 ABCC4 ANKRD9 NT5DC3 CBL CCZ1B ADCY4 ERLN TGFB3 RAP1GAP2 SUPT3H STYK1 RBMS1 AP2S1 ARHGEF7 DPF1 PCOLCE F13A1 RTP3 PGF BCAM UBE2H POLGARF
SNX32 NPFFR1 SOWAHB CTNNAL1 CNOT12 MICALL2 RIC1 HOOK2 BHLHA15 TMEM52 VPS26C PMF1-BGLAP RIMS3 FAM236C DNAAF9 SVIP SLC22A15 HNRNPL ZNF521 DDIT4L SLC7A5 LAMTOR2 CD5 TCN2 PES1
PRR5-ARHGAP8 SLC29A2 TREX2 TMEM265 EHD2 ID4 RFFL DUSP4 CXCR3 ANP32E TMEM187 EFNA2 CCN3 DEDD HSD17B4 CEP95 SIVA1 ST3GAL2 ASPH GSE1 RGS10 COMMD7 RHOBTB1 POLK NSMF
PDLIM1 HS6ST1 AFF4 DHRS12 ALK NFRKB PLAGL1 NEFH ENO1 CFAP45 CCDC102A FKBP1B WDCP TRIM29 NPIPA2 LAD1 ZNF496 MYO10 PHPT1 TOR2A TEX28 TKTL1 HEYL SLC41A2 SOX18
ADCY8 IRX4 NPM3 PLEKHA2 ANKRD40 CORO6 HIC1 HP1BP3 TMEM160 GSK3B NUFIP2 HES7 CCER2 MMACHC LGI3 SFTPC SMIM29 CC2D1B YPEL1 NFAM1 PIGQ NHLRC4 ADAMTS10 ZFP92 OMA1
SOX15 RPL8 NPW FNDC4 SOX8 HOXC13 MAOB TMEM54 POTEB TPSD1 MYH9 GDPD5 TNFAIP8 SLC52A2 NKAIN4 ARPIN-AP3S2 SLC45A3 SPNS2 GPR162 AGTPBP1 RCOR2 CNIH2 STAU2 RIPOR3 TRIM33
FTL PDS5A MTNAP1 DHCR24 SEZ6 SF3A2 CFP CSNK1E OVOL1 NTSR2 NAP1L4 FXYD5 DPYSL4 SAMD4B IRX3 NUP153 CX3CR1 MEF2D NCS1 CLIP2 ALX4 FADD FKBP5 ARID3B SPTB
ADA FBH1 SAT2 MOSPD1 PEAK1 SFMBT2 GPBP1 ANPEP JAM2 SDHB ZNF667 EFHD2 CD164L2 RSF1 FLNC COMMD3-BMI1 DAGLB PBX2 TTC39A SLC2A8 FGF18 TNFRSF1A OGDHL TMEM276 PDLIM3
CPNE2 BCORL1 DHDDS NIN SREBF1 PSD4 ELOC LRP6 ANXA11 TPTE2 PIP4K2A CLPX ERN2 ALPG UBE2S TFE3 FAM131A LAPTM4A PIEZO2 MAP6D1 LHFPL6 TCF20 MTA2 LGALS9C PDE9A
CDH22 ARMCX2 UBE2R2 ZMYND19 GPR3 CDK9 RGPD6 PRSS35 AP2A1 KLHL25 HAGH TOX P3H4 ZEB2 ABHD17A IER3IP1 TTC13 ARV1 ARFGEF2 PSMB10 DISC1 REL TCF19 CCHCR1 ENTHD1
ARL6IP6 RMND5A ADAMTS20 PABPN1L SGO2 KISS1R INO80D PATL1 SYP KDM6A ARSD PTPN6 PAXX TTLL6 TRAPPC1 CNTROB KCNB1 HAPLN3 NHSL1 RAX RBL1 OGA ADM5 NUDT7 RBM14-RBM4
ALKBH4 LRWD1 EPB41L4B ZNF804A ERCC2 CKM LHCGR LCAT PRKAG2 SURF4 DGKZ PPP1R3F SHISAL2A NUDT1 MRM2 ITSN2 WBP2NL TLX3 KCNQ4 AP1S2 RRP12 ACKR5 SMPD3 MC5R FBLN7
ARL3 SFXN2 CST5 MADCAM1 BIRC6 ASTN2 KCNK9 VAX2 CACFD1 TSPY8 TSPY4 TSPY9 CNOT6L NAPSA MIDN MPO ACSL6 KRT9 LHX1 FECH MYCBP BCL9L ITM2C RTBDN BAG1
SYNPO ZNF827 PRIMA1 TMPRSS9 FOXD2 STOX2 OBSCN ISY1-RAB43 ASCL2 NHERF1 ASXL1 PYCR2 TMEM50B UBP1 XKR6 RPP40 COL1A2 KIAA0040 LBHD2 EVI5L SPDEF SLC10A3 ATRAID RENBP NKX2-8
KNCN HLA-C BRD7 HEXD TRA2B ZNF596 ARVCF MIS12 ZMYND10 UBE2N ANKRD35 SLC18A3 CACNA1S SPATA31A7 SPATA31A5 RBM12 EGLN2 CBX1 YIF1A CAPZB ERO1A MAG KDF1 DIPK2A RFNG
FBLIM1 ZNF557 MBD3L3 TNNT1 ETNK2 NHLH1 KCNC2 ZNF547 PTPMT1 CD55 LZTS3 PSMG1 CAMK1D RELB EMC3 CD58 PARP3 SYT3 EDA2R GRIPAP1 SP9 ZNF845 RHOC DFFB CEP104
NUB1 POLR2J PTGER4 GALP ANXA8L1 MMEL1 SOCS6 PPIC DMPK PATJ IARS2 MYLK HSPA1L CDCA2 ATF6B PYGL EBNA1BP2 PLXNB2 SV2C HDDC3 B3GALNT2 ASAP2 TRAM2 MKLN1 PYGO1
GAPDH ABHD17B AMZ2 PRSS8 PTGIS TSPAN13 SLC12A6 MAGEA2B LMF1 HARBI1 ENTREP3 PNKP COA8 GOLGA6D GOLGA6B MORC4 SURF1 SURF2 GLI2 ZNF83 ZNF443 INA TMBIM1 NAA10 DNAJC21
TTC39B CDC40 GCAT ARMCX6 GXYLT1 ELOVL6 ATP2B1 CACNA2D2 DEXI LARP6 HNRNPF SOBP LPIN2 MANEAL RASSF3 ACOT12 PWWP2A LAMA4 APBA1 ZSCAN18 KCNE3 ELAVL1 TCEA3 SLC16A6 CDC25B
CENPB ZNF197 USP39 WHRN REEP1 FGFR3 YWHAH ZNF296 ZNF77 TPTE NOL4 MOB1A APOLD1 UBE2L5 POLR2E ISM1 FCHSD2 COX7A1 IGF2BP2 RNF187 SORCS3 WEE1 LRRK1 MAGEA12 CSAG1
NDUFAB1 CCDC186 ALDH3B1 PTPRS MAP3K10 COL1A1 TMEM65 SHTN1 TTC34 MYL6 SLC41A1 BAIAP2L2 FAM9C FBL TPM2 FAM169A LGALSL SALL4 CMTM6 FOXK1 THAP12 BTG3 SUMO1 AJUBA CHST8
NUDT3 ARHGEF25 SNX30 OPLAH HLX GJB2 MED13 FAT1 AMMECR1L PRSS36 CLIC3 MYO5B NT5C H2AC11 LMTK1 SNED1 FAM246A AQP7 SOX2 DIO3 FKBP10 CCDC38 UBL3 ZNF513 TVP23A
